Organism: Homo sapiens
Source: ChEA3 tissue library, pancreas
Content: genes co-expressed with the factor in samples of this tissue

Co-expressed genes (300):
EBF4, ZNF444, KMT5C, SLC25A29, NR2F6, PTOV1, ZNF579, LRRC4B, LMTK3, BICRA, IER5L, DOT1L, ADGRB2, SSBP4, ULK1, PABPN1, CBARP, FBRSL1, ISYNA1, OTUD5, ABCD4, RFNG, MAZ, STK11, MEIS3,
IFT140, CSNK1G2, RNF44, PCED1A, TMUB1, MED25, PI4KAP2, EVA1B, MIER2, NELFA, ARHGAP33, ERF, ZNF219, HES1, PLEKHG6, TTLL10, MTA1, KLHL17, IER2, BBC3, SELENOO, C2CD4C, C1orf159, NAT14, LZTS2,
DRD4, INTS11, SF3A2, EXD3, DOC2GP, PCBP4, PRKD2, CRTC1, WFDC2, GET4, SEMA6C, ZNF775, CCDC120, FAM193B, SOX2, PIDD1, CIAO3, ACAP3, P3H4, ABHD11, KMT2B, POFUT2, GRIN3B, ZNF316, MAP2K7,
RNF126, CCDC61, PPP2R3B, ZNF703, SCRN2, INPP5E, CLASRP, CDK18, RRP7BP, LLGL1, CTB-50L17.10, THBS3, LLNLF-173C4.2, SLC75A1, MEX3D, CTD-2021A8.2, EFEMP2, BTBD2, HMG20B, PLA2G4B, DOCK6, PTMS, ARFGAP1, SNRNP70, PRSS22,
KDM4B, DUS1L, IRF3, AKAP17A, TAFAZZIN, CTU1, AGAP3, RHOT2, SIX5, EFNA3, ZNF865, RCOR2, NCKAP5L, AHDC1, FAM171A2, TOP3B, CTXN1, MMP25, DENND6B, TCF3, MMP23B, ATG4B, CPZ, NARF, TSEN54,
STK25, EHMT1, ANAPC2, FAM157A, NTN5, MUM1, NRARP, PLCXD1, MIB2, ZNF513, NOTCH1, OGFR, CDH24, CACNB3, TNFRSF18, LMBR1L, RP11-34P13.15, EGLN2, CEP131, TBC1D17, CC2D1A, STRN4, AJM1, DMWD, BCAM,
INAFM1, PNKP, ZNF205, EMID1, CAMSAP3, GPC2, ACHE, FBRS, RAB40C, ANKRD13D, TMC4, WBP1, LLNLF-173C4.1, PRR12, DAPK3, RRBP1, PIGQ, PGAP6, FAM89B, MIIP, AC093838.4, EFS, FIGNL2, REC8, OBSL1,
CSNK1E, ADAMTS7, RAB11FIP3, ADAT3, SPSB3, PPP1R13L, CCNL2, APBA3, CYTH2, MARK4, SIGIRR, TRAF4, RABL6, ARHGAP39, RAD9A, PROSER3, MEF2B, ABCA7, NRTN, NYNRIN, PI4KAP1, NFATC4, TEAD3, FAM3A, VANGL2,
CAPN10, ARHGEF19, RGS12, ARHGEF16, UBALD1, UCKL1, MZF1, ZNF768, DCAF15, TMEM178A, TMEM259, TCEA2, DENND4B, NINL, RGL3, SDF4, PRKRIP1, TOP6BL, REXO1, PACS2, EPS8L2, DDX51, TMEFF1, PFKL, LRSAM1,
INPPL1, SEMA3F, PLXNB1, PIM3, SAMD1, MAPK8IP3, AKAP8L, TMEM94, HOXD4, MOGS, NLGN2, LCAT, PLEKHG5, PLEKHH3, SEMA4C, COQ8B, ABHD17A, ZGPAT, PAXX, HEXD, ATG16L2, SMARCA4, PICK1, UNCX, PLPPR3,
RP11-274B21.3, RTKN, PALM, TBC1D10B, TNNI2, TNFRSF25, SEMA6B, HIF3A, ZBTB48, ZMYM3, ANO8, TRIM46, DVL3, FBXL19, ZNF784, EPOR, ZNF837, SCAMP4, UNKL, FBXO46, ATAD3B, NUBP2, FAAP100, TTYH3, IDUA,
BRSK1, RNF208, MBD3, SCAF1, HDAC10, RARA, RALGDS, MOV10, SERPINF1, ZNF692, WASHC1, TMEM256-PLSCR3, NECTIN2, MARCHF9, DHX34, CDC42BPG, ATN1, IGDCC3, TUBG2, ARRDC1, ALKBH6, SAXO4, SLX1A, CTBP1, AGRN

Transcription factor: HES4 (hes family bHLH transcription factor 4)
